reticulophagy
Bos taurus, Gene Ontology annotations

The selective autohagy process in which parts of the endoplasmic reticulum are loaded into autophagosomes, delivered to the vacuole, and degraded in response to changing cellular conditions.

Identifier: GO:0061709
Synonyms: autophagy of the endoplasmic reticulum; autophagy of the ER; endoplasmic reticulum autophagy; ER autophagy; ER-phagy
Parent terms: is a macroautophagy
Aspect: biological process
Evidence codes: IBA biological aspect of ancestor; IEA electronic annotation; ISS sequence or structural similarity

Genes annotated directly (10):
- STING1 (stimulator of interferon response cGAMP interactor 1): involved in, IEA; ISS; IBA
- UFM1 (ubiquitin fold modifier 1): involved in, ISS; IBA; IEA
- UBAC2 (UBA domain containing 2): involved in, IEA
- GABARAP (GABA type A receptor-associated protein): involved in, IEA
- RETREG1 (reticulophagy regulator 1): involved in, IEA; ISS; IBA
- RETREG3 (reticulophagy regulator family member 3): involved in, IEA
- DDRGK1 (DDRGK domain containing 1): involved in, IEA; ISS
- UBA5 (ubiquitin like modifier activating enzyme 5): involved in, IEA; ISS
- UFL1 (UFM1 specific ligase 1): involved in, IEA; ISS; IBA
- UFC1 (ubiquitin-fold modifier conjugating enzyme 1): involved in, ISS; IBA

Genes annotated directly: involved in, IBA (9):
- BNIP3 (BCL2 interacting protein 3)
- ATG2A (autophagy related 2A)
- A0A3Q1MFG6
- ULK3 (unc-51 like kinase 3)
- ATG9A (autophagy related 9A)
- ATG9B (autophagy related 9B)
- RB1CC1 (RB1 inducible coiled-coil 1)
- SNX30 (sorting nexin family member 30)
- RETREG2 (reticulophagy regulator family member 2)
